Gene list: Ep(WBbt:0006612)
Species: Caenorhabditis elegans
Database: WormEnrichr library Anatomic Associations WormBase 2018
Set type: genes associated with an anatomical structure

Genes (35):
B0228.7 ceh-13 elt-2 end-1 end-3 F22B7.9 F53H8.3 gid-2 gsr-1 hlh-28 hlh-29 inx-3 lit-1 mes-3 mrck-1 mrg-1 nhr-2 nit-1 plp-1 ref-1 scc-1 sdz-1 sdz-23 sdz-26 sdz-31
sdz-33 sdz-36 sdz-4 sem-2 sun-1 tbx-8 tbx-9 unc-32 unc-40 wee-1.1
